# pyruvate transport

Organism: Rattus norvegicus
Source: Gene Ontology annotations
Aspect: biological process
Evidence codes: IEA electronic annotation; IMP mutant phenotype; ISO sequence orthology

The directed movement of pyruvate into, out of or within a cell, or between cells, by means of some agent such as a transporter or pore.

Genes annotated directly (2):
- Myc (MYC proto-oncogene, bHLH transcription factor): involved in, IMP PMID:22842522
- Slc5a8 (solute carrier family 5 member 8): involved in, IEA; ISO

Further genes annotated to more specific terms (7):
Mpc1, Mpc1l, Mpc2, Slc16a1, Slc16a11, Slc16a3, Slc16a7

Identifier: GO:0006848
Parent terms: is a monocarboxylic acid transport
Child terms with annotated genes: pyruvate transmembrane transport (7)
